hereditary spastic paraplegia 3A
Drosophila melanogaster, Alliance of Genome Resources disease annotations

A hereditary spastic paraplegia that is characterized by lower limb weakness and spasticity that is generally non-progressive or extremely slow and has material basis in mutation in the ATL1 gene on chromosome 14q22.

Identifier: DOID:0110791
Synonyms: autosomal dominant familial spastic paraplegia 1; autosomal dominant spastic paraplegia 3; autosomal dominant spastic paraplegia type 3; FSP1; spastic paraplegia 3; spastic paraplegia 3A
Parent terms: is a autosomal dominant disease; is a hereditary spastic paraplegia
Evidence codes: IEA electronic annotation

Associated genes (1):
- atl (atlastin): implicated, CEA (atl<2>) PMID:19341724; CEA (atl<2>) PMID:27909242; CEA (atl<2>) PMID:38166124; 21 more | implicated via orthology, IEA based on ATL1 (Hsa)
